# Cerebroretinal Microangiopathy with Calcifications and Cysts 3

Organism: Homo sapiens
Source: Rat Genome Database disease ontology annotations
Evidence codes: IAGP association of genotype and phenotype

An autosomal recessive disorder characterized by intrauterine growth retardation, retinal exudates, intracranial calcifications, and leukoencephalopathy. Caused by homozygous mutation in the POT1 gene on chromosome 7q31.

Genes annotated directly (1):
- POT1 (protection of telomeres 1): IAGP from OMIM; IAGP from ClinVar PMID:17576681; IAGP from ClinVar PMID:24686849; 1 more

Identifier: DOID:9000987
Synonyms: CRMCC3
Parent terms: is a Cerebroretinal Microangiopathy with Calcifications and Cysts
